# neuron apoptotic process

Organism: Homo sapiens
Source: Harmonizome dataset GO Biological Process Annotations 2023
Set type: biological process
Association: gene-biological process associations from curated gene annotations
Measurement: association by literature curation

Any apoptotic process in a neuron, the basic cellular unit of nervous tissue. Each neuron consists of a body, an axon, and dendrites. Their purpose is to receive, conduct, and transmit impulses in the nervous system. (Gene Ontology, GO_0051402)

Genes (20):
- NLRP1 (NLR family pyrin domain containing 1)
- NGFR (nerve growth factor receptor)
- LIG4 (DNA ligase 4)
- SCN2A (sodium voltage-gated channel alpha subunit 2)
- BID (BH3 interacting domain death agonist)
- DIABLO (diablo IAP-binding mitochondrial protein)
- BNIP3 (BCL2 interacting protein 3)
- GAPDH (glyceraldehyde-3-phosphate dehydrogenase)
- TRPC5 (transient receptor potential cation channel subfamily C member 5)
- ERBB3 (erb-b2 receptor tyrosine kinase 3)
- FAS (Fas cell surface death receptor)
- FAM162A (family with sequence similarity 162 member A)
- CIT (citron rho-interacting serine/threonine kinase)
- CDK5 (cyclin dependent kinase 5)
- NAE1 (NEDD8 activating enzyme E1 subunit 1)
- TNFRSF21 (TNF receptor superfamily member 21)
- ATN1 (atrophin 1)
- SIAH1 (siah E3 ubiquitin protein ligase 1)
- BCL2 (BCL2 apoptosis regulator)
- APP (amyloid beta precursor protein)

Link: http://amigo.geneontology.org/amigo/term/GO_0051402
